Compound: MEDROXYPROGESTERONE
Species: Homo sapiens
Database: DGIdb

Targets (7):
- PGR (progesterone receptor): NCI, TTD
- CYP3A5 (cytochrome P450 family 3 subfamily A member 5): PharmGKB
- BAX (BCL2 associated X, apoptosis regulator): NCI
- VDR (vitamin D receptor): PharmGKB
- CYP1B1 (cytochrome P450 family 1 subfamily B member 1): NCI
- ESR1 (estrogen receptor 1): PharmGKB
- MMP1 (matrix metallopeptidase 1): NCI
